Organism: Homo sapiens
Source: Enrichr library Rare Diseases GeneRIF ARCHS4 Predictions
Set type: genes associated with a disease
Resource: https://www.ncbi.nlm.nih.gov/gene/about-generif

Genes (200):
ABCA2, AC138969.4, AC255361.1, ACAP3, ADAM11, ADGRB2, ADGRL1, AGAP1, AGAP2, AGAP3, APBA2, APBB1, APLP1, ARHGAP33, ARHGEF25, ARHGEF4, ARNT2, ASPNAT, ATN1, ATP1A3, ATP2B2, B3GAT1, B4GALNT4, BRSK1, BRSK2,
BSN, C14orf132, CA11, CABP1, CACNG7, CADM3, CADM4, CALM3, CAMK1D, CAMK2A, CAMK2B, CAMKK2, CASKIN1, CELF3, CEND1, CHD5, CHN1, CHRM1, CLIP3, CLSTN3, CNTNAP1, CPLX1, CPLX2, CRACDL, CRTC1,
CTXN1, DCTN1, DIRAS1, DIRAS2, DLG4, DNAJB2, DNM1, DUSP8, ENO2, EPB41L1, FAIM2, FAM131B, FAM163B, FAM168A, FBXL16, GABBR1, GABRD, GAS7, GDI1, GIT1, GNAO1, GPR162, GPRC5B, GRIN1, GRIN2C,
HCN2, HPCAL4, HRH3, IDS, IGSF8, IQSEC3, JPH3, KCNA1, KCNC1, KCNC3, KCNH3, KCNJ4, KCNJ9, KCNQ2, KCNT1, KIAA0513, KIF1A, KIF3C, KIF5A, KLC2, KNDC1, LGI3, LMTK3, LYNX1, MAP1A,
MAP3K10, MAPK11, MAPK8IP1, MAPK8IP3, MAPRE3, MAPT, MAST1, MCF2L, MEGF8, MTSS2, MTURN, NACAD, NAPB, NCDN, NCS1, NDRG2, NDRG4, NFASC, NGEF, NISCH, NLGN2, NPIPA1, NPTXR, NRGN, NRXN2,
NYAP1, OLFM1, PABPN1, PACSIN1, PALM, PAQR6, PDZD4, PHYHIP, PI4KA, PIP5K1C, PKD1, PLAAT3, PLEKHB1, PNMA8B, PPFIA3, PPFIA4, PPP2R2C, PRKAR1B, PRRC2B, PRRT2, PSD, RAB3A, RAB6B, RALGDS, RAP1GAP,
RAPGEF4, RIMS3, RP5-1187M17.10, RPH3A, RUNDC3A, SCAMP5, SEPTIN3, SEPTIN4, SEPTIN5, SEZ6L2, SLC12A5, SLC17A7, SLC22A17, SLC25A23, SLC6A17, SLC8A2, SNAP25, SNCB, SNPH, SPTAN1, SPTBN2, SPTBN4, SRCIN1, STMN3, STX1B,
STXBP1, SULT4A1, SV2A, SYN1, SYN2, SYNGAP1, SYNGR1, SYP, SYT1, TEF, THRA, TMEM151A, TMEM151B, TMEM59L, TOM1L2, TPPP, TUBB4A, UNC13A, UNC5A, UPF3A, VAMP2, VARS2, VSNL1, VSTM2L, WNK2

Set: Phelan-McDermid syndrome
